cellular response to hepatocyte growth factor stimulus
Gallus gallus, Gene Ontology annotations

Any process that results in a change in state or activity of a cell (in terms of movement, secretion, enzyme production, gene expression, etc.) as a result of a hepatocyte growth factor stimulus.

Identifier: GO:0035729
Synonyms: cellular response to HGF stimulus
Parent terms: is a response to hepatocyte growth factor; is a cellular response to growth factor stimulus
Aspect: biological process
Evidence codes: IEA electronic annotation; ISS sequence or structural similarity

Genes annotated directly (1):
- VIL1 (villin 1): involved in, IEA; ISS

Genes annotated directly: involved in, IEA (5):
- APPL2 (adaptor protein, phosphotyrosine interacting with PH domain and leucine zipper 2)
- BCAR1 (BCAR1 scaffold protein, Cas family member)
- HGF (hepatocyte growth factor)
- LGMN (legumain)
- NRP1 (neuropilin 1)
